Organism: Rattus norvegicus
Source: Gene Ontology annotations
Aspect: cellular component
Evidence codes: ISO sequence orthology

Genes annotated directly (1):
- Calcr: part of, ISO

GO term: amylin receptor complex 1
A G protein-coupled receptor complex that serves as a receptor for amylin polypeptide (AMY) and consists of a calcitonin receptor (CTR/CALCR) and a receptor activity-modifying protein (RAMP) 1. Amylin receptor complex 1 (AMY1) also serves as a receptor for the calcitonin related peptide (CGRP) and adrenomedullin (AM/ADM).
Identifier: GO:0150056
Synonyms: AMY1 complex
Parent terms: is a amylin receptor complex
